GO term: ankyrin repeat binding
Species: Bos taurus
Database: Gene Ontology annotations
Description: Binding to an ankyrin repeat of a protein. Ankyrin repeats are tandemly repeated modules of about 33 amino acids; each repeat folds into a helix-loop-helix structure with a beta-hairpin/loop region projecting out from the helices at a 90-degree angle, and repeats stack to form an L-shaped structure.
Identifier: GO:0071532
Synonyms: ANK repeat binding
Parent terms: is a protein domain specific binding
Aspect: molecular function
Evidence codes: IEA electronic annotation

Genes annotated directly: enables, IEA (4):
HIF1AN, CNOT12, KIF21A, RELA
